# myelination of posterior lateral line nerve axons

Organism: Danio rerio
Source: Gene Ontology annotations
Aspect: biological process
Evidence codes: IGI genetic interaction; IMP mutant phenotype

The formation of compact myelin sheaths around the axons of the posterior lateral line nerve.

Genes annotated directly (6):
- egr2b (early growth response 2b): acts upstream of or within, IMP PMID:19745155
- dock1 (dedicator of cytokinesis 1): acts upstream of or within, IGI with ZFIN:ZDB-CRISPR-250710-7, ZFIN:ZDB-GENO-181204-4 PMID:40105697; IGI with ZFIN:ZDB-CRISPR-250710-7, ZFIN:ZDB-GENO-250710-1 PMID:40105697; IMP PMID:40105697
- erbb3b (erb-b2 receptor tyrosine kinase 3b): acts upstream of or within, IMP PMID:16875686
- nsfa (N-ethylmaleimide-sensitive factor a): acts upstream of or within, IMP PMID:16875686
- sbf1 (SET binding factor 1): acts upstream of or within, IMP PMID:40066109
- adgrg1 (adhesion G protein-coupled receptor G1): acts upstream of or within, IGI with ZFIN:ZDB-GENO-180713-3, ZFIN:ZDB-MRPHLNO-060113-1, ZFIN:ZDB-MRPHLNO-060113-3, ZFIN:ZDB-MRPHLNO-060113-4 PMID:29367382

Identifier: GO:0048932
Parent terms: is a myelination of lateral line nerve axons; part of posterior lateral line nerve glial cell morphogenesis involved in differentiation
